Gene set: PMC10750202__F2
Species: Homo sapiens
Database: Harmonizome dataset PFOCR Pathway Figure Associations 2024
Description: Regulatory mechanisms of circular RNAs during human mesenchymal stem cell osteogenic differentiation (Pathway Figure Optical Character Recognition, )
Study: PMC10750202
Link: https://pfocr.wikipathways.org/figures/PMC10750202__F2.html
Set type: pathway
Association: protein-pathway associations extracted from figures in published literature
Measurement: association by literature curation

Genes (12):
SMURF2, SMURF1, TAB1, HDAC5, RUNX2, LRP6, CTNNB1, MKKS, LRP5, HDAC4, APC, DLX5
